Gene list: Polyglucosan body myopathy type 1 ORPHA:397937
Species: Homo sapiens
Database: Enrichr library Orphanet Augmented 2021
Set type: genes associated with a disease
Resource: http://www.orphadata.org/

Genes (101):
- ARAF (A-Raf proto-oncogene, serine/threonine kinase)
- ARHGDIA (Rho GDP dissociation inhibitor alpha)
- ARHGEF1 (Rho guanine nucleotide exchange factor 1)
- ARRDC1 (arrestin domain containing 1)
- ARSA (arylsulfatase A)
- AUP1 (AUP1 lipid droplet regulating VLDL assembly factor)
- BCL3 (BCL3 transcription coactivator)
- BET1L (Bet1 golgi vesicular membrane trafficking protein like)
- C11orf68 (chromosome 11 open reading frame 68)
- CDK2AP2 (cyclin dependent kinase 2 associated protein 2)
- CHMP1A (charged multivesicular body protein 1A)
- CIB1 (calcium and integrin binding 1)
- CNPPD1 (cyclin Pas1/PHO80 domain containing 1)
- COPE (coat protein complex I subunit epsilon)
- CPNE1 (copine 1)
- CPTP (ceramide-1-phosphate transfer protein)
- CSK (C-terminal Src kinase)
- CTDSP1 (CTD small phosphatase 1)
- CYBC1 (cytochrome b-245 chaperone 1)
- DNAJC4 (DnaJ heat shock protein family (Hsp40) member C4)
- EML3 (EMAP like 3)
- FAM174C (family with sequence similarity 174 member C)
- FASTK (Fas activated serine/threonine kinase)
- FBRS (fibrosin)
- FBXW5 (F-box and WD repeat domain containing 5)
- GLI4 (GLI family zinc finger 4)
- GNB2 (G protein subunit beta 2)
- GPR108 (G protein-coupled receptor 108)
- HDAC10 (histone deacetylase 10)
- HELZ2 (helicase with zinc finger 2)
- HGS (hepatocyte growth factor-regulated tyrosine kinase substrate)
- IKBKG (inhibitor of nuclear factor kappa B kinase regulatory subunit gamma)
- JOSD2 (Josephin domain containing 2)
- LIME1 (Lck interacting transmembrane adaptor 1)
- LMF2 (lipase maturation factor 2)
- LRCH4 (leucine rich repeats and calponin homology domain containing 4)
- LRP10 (LDL receptor related protein 10)
- MAP3K11 (mitogen-activated protein kinase kinase kinase 11)
- MED15 (mediator complex subunit 15)
- MGAT1 (alpha-1,3-mannosyl-glycoprotein 2-beta-N-acetylglucosaminyltransferase)
- MVB12A (multivesicular body subunit 12A)
- NAPA (NSF attachment protein alpha)
- NR1H2 (nuclear receptor subfamily 1 group H member 2)
- OGFR (opioid growth factor receptor)
- PARP10 (poly(ADP-ribose) polymerase family member 10)
- PFN1 (profilin 1)
- PGAP6 (post-GPI attachment to proteins 6)
- PGLS (6-phosphogluconolactonase)
- PPP4C (protein phosphatase 4 catalytic subunit)
- PRKD2 (protein kinase D2)
- PRR14 (proline rich 14)
- PSMF1 (proteasome inhibitor subunit 1)
- R3HDM4 (R3H domain containing 4)
- RAB1B (RAB1B, member RAS oncogene family)
- RABGGTA (Rab geranylgeranyltransferase subunit alpha)
- RALY (RALY heterogeneous nuclear ribonucleoprotein)
- RASSF7 (Ras association domain family member 7)
- RBCK1 (RANBP2-type and C3HC4-type zinc finger containing 1)
- RELA (RELA proto-oncogene, NF-kB subunit)
- RHOG (ras homolog family member G)
- RHOT2 (ras homolog family member T2)
- RNF167 (ring finger protein 167)
- RNH1 (ribonuclease/angiogenin inhibitor 1)
- RNPEPL1 (arginyl aminopeptidase like 1)
- SBNO2 (strawberry notch homolog 2)
- SCAMP2 (secretory carrier membrane protein 2)
- SCAND1 (SCAN domain containing 1)
- SCO2 (synthesis of cytochrome C oxidase 2)
- SDF4 (stromal cell derived factor 4)
- SHARPIN (SHANK associated RH domain interactor)
- SHISA5 (shisa family member 5)
- SHKBP1 (SH3KBP1 binding protein 1)
- SIRT6 (sirtuin 6)
- SLC35H1 (solute carrier family 35 member H1)
- SLC38A10 (solute carrier family 38 member 10)
- SLC67A1 (solute carrier family 67 member 1)
- SLC75A1 (solute carrier family 75 member 1)
- SPSB3 (splA/ryanodine receptor domain and SOCS box containing 3)
- STARD3 (StAR related lipid transfer domain containing 3)
- STX10 (syntaxin 10)
- STX4 (syntaxin 4)
- TBC1D10A (TBC1 domain family member 10A)
- TCIRG1 (T cell immune regulator 1, ATPase H+ transporting V0 subunit a3)
- TICAM1 (TIR domain containing adaptor molecule 1)
- TMEM259 (transmembrane protein 259)
- TMUB1 (transmembrane and ubiquitin like domain containing 1)
- TNIP1 (TNFAIP3 interacting protein 1)
- TNIP2 (TNFAIP3 interacting protein 2)
- TP53I13 (tumor protein p53 inducible protein 13)
- TRABD (TraB domain containing)
- TRADD (TNFRSF1A associated via death domain)
- TSC22D4 (TSC22 domain family member 4)
- TSSC4 (tumor suppressing subtransferable candidate 4)
- TWF2 (twinfilin actin binding protein 2)
- VPS28 (VPS28 subunit of ESCRT-I)
- YIPF3 (Yip1 domain family member 3)
- ZC3H3 (zinc finger CCCH-type containing 3)
- ZDHHC12 (zDHHC palmitoyltransferase 12)
- ZFPL1 (zinc finger protein like 1)
- ZGPAT (zinc finger CCCH-type and G-patch domain containing)
- ZNF524 (zinc finger protein 524)
